Organism: Homo sapiens
Source: Harmonizome dataset GeneRIF Biological Term Annotations
Set type: biological term
Association: gene-biological term associations from literature-supported statements describing functions of genes
Measurement: association by literature curation

Genes (7):
GRK1, GRK7, IL5RA, KCNE1, KCNQ1, QDPR, S100A2

Gene set: deactivate
